GM1 gangliosidosis type 1
Homo sapiens, Alliance of Genome Resources disease annotations

A GM1 gangliosidosis that is characterized by rapid psychomotor deterioration beginning within 6 months of birth, generalized central nervous system involvement, hepatosplenomegaly, facial dysmorphism, macular cherry-red spots, skeletal dysplasia, and early death.

Identifier: DOID:0080502
Synonyms: generalized GM1 gangliosidosis, infantile form; generalized GM1 gangliosidosis, type 1; generalized GM1 gangliosidosis, type I; GM1G1; GM1-gangliosidoses type I; GM1-gangliosidosis type I
Parent terms: is a heart disease; is a GM1 gangliosidosis
Evidence codes: IAGP association of genotype and phenotype

Associated genes (1):
- GLB1 (galactosidase beta 1): implicated, IAGP
